# COLO-678

Organism: Homo sapiens
Source: Harmonizome dataset Sanger Dependency Map Cancer Cell Line Proteomics
Set type: cell line
Association: gene-cell line associations by differential expression of genes across cell lines
Measurement: protein expression by mass spectrometry

cell line derived from Colorectal Carcinoma Metastasis (Cell Model Passports, SIDM00957)

Higher abundance (100):
- FUCA1 (alpha-L-fucosidase 1)
- MRM1 (mitochondrial rRNA methyltransferase 1)
- ST14 (ST14 transmembrane serine protease matriptase)
- CEP250 (centrosomal protein 250)
- FBXO22 (F-box protein 22)
- MECR (mitochondrial trans-2-enoyl-CoA reductase)
- EPB41L1 (erythrocyte membrane protein band 4.1 like 1)
- SLC38A1 (solute carrier family 38 member 1)
- OXLD1 (oxidoreductase like domain containing 1)
- RAB33B (RAB33B, member RAS oncogene family)
- BLOC1S3 (biogenesis of lysosomal organelles complex 1 subunit 3)
- FGD3 (FYVE, RhoGEF and PH domain containing 3)
- GTF3C4 (general transcription factor IIIC subunit 4)
- TMEM63A (transmembrane protein 63A)
- LAMTOR3 (late endosomal/lysosomal adaptor, MAPK and MTOR activator 3)
- MAGT1 (magnesium transporter 1)
- PEX11B (peroxisomal biogenesis factor 11 beta)
- LAMTOR2 (late endosomal/lysosomal adaptor, MAPK and MTOR activator 2)
- C1D (C1D nuclear receptor corepressor)
- KRT75 (keratin 75)
- NAP1L5 (nucleosome assembly protein 1 like 5)
- KIF3A (kinesin family member 3A)
- SSH3 (slingshot protein phosphatase 3)
- CAPN6 (calpain 6)
- D2HGDH (D-2-hydroxyglutarate dehydrogenase)
- COASY (Coenzyme A synthase)
- MTMR11 (myotubularin related protein 11)
- ESYT2 (extended synaptotagmin 2)
- LAMTOR1 (late endosomal/lysosomal adaptor, MAPK and MTOR activator 1)
- DAD1 (defender against cell death 1)
- CD9 (CD9 molecule)
- FTH1 (ferritin heavy chain 1)
- TMEM106B (transmembrane protein 106B)
- SDR39U1 (short chain dehydrogenase/reductase family 39U member 1)
- TONSL (tonsoku like, DNA repair protein)
- EPHX1 (epoxide hydrolase 1)
- RAB1B (RAB1B, member RAS oncogene family)
- SCAMP2 (secretory carrier membrane protein 2)
- SLC9A1 (solute carrier family 9 member A1)
- REEP3 (receptor accessory protein 3)
- SEMA5A (semaphorin 5A)
- IBA57 (iron-sulfur cluster assembly factor IBA57)
- FAM169A (family with sequence similarity 169 member A)
- GLE1 (GLE1 RNA export mediator)
- PTGES (prostaglandin E synthase)
- KRT2 (keratin 2)
- ACOX1 (acyl-CoA oxidase 1)
- CAVIN2 (caveolae associated protein 2)
- RHOF (ras homolog family member F, filopodia associated)
- MBOAT7 (membrane bound acylglycerophosphatidylinositol O-acyltransferase MBOAT7)
- ACAD9 (acyl-CoA dehydrogenase family member 9)
- LAMTOR5 (late endosomal/lysosomal adaptor, MAPK and MTOR activator 5)
- SPTY2D1 (SPT2 chromatin protein domain containing 1)
- ATRN (attractin)
- TTN (titin)
- FHOD1 (formin homology 2 domain containing 1)
- SIGLEC6 (sialic acid binding Ig like lectin 6)
- SGPL1 (sphingosine-1-phosphate lyase 1)
- RAB25 (RAB25, member RAS oncogene family)
- DARS2 (aspartyl-tRNA synthetase 2, mitochondrial)
- ABCD3 (ATP binding cassette subfamily D member 3)
- MIER1 (MIER1 transcriptional regulator)
- RHOT1 (ras homolog family member T1)
- ADAM10 (ADAM metallopeptidase domain 10)
- GSTK1 (glutathione S-transferase kappa 1)
- MYO15A (myosin XVA)
- FDXR (ferredoxin reductase)
- CCNB1 (cyclin B1)
- ME3 (malic enzyme 3)
- PRDX6 (peroxiredoxin 6)
- MAN2A2 (mannosidase alpha class 2A member 2)
- HEXA (hexosaminidase subunit alpha)
- HADH (hydroxyacyl-CoA dehydrogenase)
- SLC2A1 (solute carrier family 2 member 1)
- STT3B (STT3 oligosaccharyltransferase complex catalytic subunit B)
- MAGEA4 (MAGE family member A4)
- SERINC5 (serine incorporator 5)
- TGM2 (transglutaminase 2)
- ARRB1 (arrestin beta 1)
- DACH1 (dachshund family transcription factor 1)
- LOC105373349 (uncharacterized LOC105373349)
- SPTLC2 (serine palmitoyltransferase long chain base subunit 2)
- ARHGAP23 (Rho GTPase activating protein 23)
- GSTM3 (glutathione S-transferase mu 3)
- RTN3 (reticulon 3)
- TSTD1 (thiosulfate sulfurtransferase like domain containing 1)
- SPTBN2 (spectrin beta, non-erythrocytic 2)
- ATP6V1F (ATPase H+ transporting V1 subunit F)
- SYNGR2 (synaptogyrin 2)
- KRT80 (keratin 80)
- CAPN1 (calpain 1)
- STS (steroid sulfatase)
- PLCG1 (phospholipase C gamma 1)
- SLC25A10 (solute carrier family 25 member 10)
- PRIM1 (DNA primase subunit 1)
- THEM6 (thioesterase superfamily member 6)
- EI24 (EI24 autophagy associated transmembrane protein)
- EHD1 (EH domain containing 1)
- NUCLEOLINP2 (nucleolin pseudogene 2)
- IRAK1 (interleukin 1 receptor associated kinase 1)

Lower abundance (98):
MAP2K4, NAP1L1, SPTBN1, PUM3, PRTFDC1, DAXX, CCT6B, CUL4A, TRMT2B, RANBP2, SEC13, MTHFD2, CTBS, ANKRD17, CHMP5, GTF3C2, POU2F1, KRTCAP3, KATNAL1, RSU1, RNF138, NOSIP, RNF40, UBE2A, TBCC,
ERVK-5, CDH3, SMC5, SDAD1, UQCRH, VIP, SRP19, SMC6, MSI2, SLC5A6, PHKA2, RPS27, GRIPAP1, STX5, RAB12, CHD1, RABEPK, PITPNB, C5orf24, BRD8, CDC123, ZNF316, VPS41, FSCN1, SSNA1,
CLIP2, LIMCH1, RANGAP1, EIF2B5, CD44, METTL9, HELZ, OPTN, TCEAL4, MYH1, ECH1, TRIQK, MIR513A1, MRPS18C, SPEN, RBM5, PUS7, TMPO, RAP2C, PGK2, CORO7, COL17A1, RDH10, STIP1, PITPNM1,
ANLN, CNPY4, POLA2, EEF1A2, SRP54, HK2, CDKAL1, MTNAP1, SNUPN, CPSF7, GSTP1, SLC19A1, HIF1AN, NR2C2AP, GTPBP1, CBX5, SERINC1, KIF2C, PALM, PPTC7, KMT2D, PDRG1, CREB1

Link: https://cellmodelpassports.sanger.ac.uk/passports/SIDM00957
